Organism: Escherichia coli K-12
Source: Gene Ontology annotations
Aspect: biological process
Evidence codes: IMP mutant phenotype

Genes annotated directly (1):
- idnK: acts upstream of or within, IMP PMID:3040894

GO term: D-gluconate metabolic process
The chemical reactions and pathways involving D-gluconate, the anion of D-gluconic acid, the aldonic acid derived from glucose.
Identifier: GO:0019521
Synonyms: D-gluconate metabolism
Parent terms: is a carbohydrate metabolic process; is a monocarboxylic acid metabolic process
